# dosage compensation (GO:0007549)

Organism: Caenorhabditis elegans
Source: WormEnrichr library GO Biological Process GeneRIF
Set type: genes linked to the term through PubMed papers that mention both

Genes (12):
- dpy-30 (Dosage compensation protein dpy-30)
- daf-16 (Forkhead box protein O)
- xol-1 (XO lethal protein 1)
- htz-1 (Histone H2A.V)
- mes-2 (Histone-lysine N-methyltransferase mes-2)
- sea-1 (T-box transcription factor 18)
- dpy-21 (Lysine-specific demethylase 9)
- dpy-28 (Condensin complex subunit 1)
- abl-1 (F-actin binding domain-containing protein;Tyrosine-protein kinase;Tyrosine-protein kinase abl-1)
- met-2 (Histone-lysine N-methyltransferase met-2)
- lys-7 (Lysozyme-like protein 7)
- tra-1 (Sex-determining transformer protein 1)
